# catalytic step 2 spliceosome

Organism: Drosophila melanogaster
Source: Gene Ontology annotations
Aspect: cellular component
Evidence codes: HDA high-throughput direct assay; IBA biological aspect of ancestor; IEA electronic annotation; ISS sequence or structural similarity

A spliceosomal complex that contains three snRNPs, including U5, bound to a splicing intermediate in which the first catalytic cleavage of the 5' splice site has occurred. The precise subunit composition differs significantly from that of the catalytic step 1, or activated, spliceosome, and includes many proteins in addition to those found in the associated snRNPs.

Genes annotated directly (123):
- abs (abstrakt): part of, HDA PMID:18981222
- Acn (Acinus): part of, HDA PMID:18981222
- Ars2 (Arsenic resistance protein 2): part of, HDA PMID:18981222
- B52 (B52): part of, HDA PMID:18981222
- BCAS2 (BCAS2): part of, HDA PMID:18981222; IBA
- beag (beag): part of, HDA PMID:18981222
- Brr2 (Brr2 U5 snRNP complex subunit): part of, HDA PMID:18981222
- Bug22 (Basal body up regulated gene 22): part of, HDA PMID:18981222
- Bx42 (Bx42): part of, HDA PMID:18981222
- c12.1 (c12.1): part of, HDA PMID:18981222; IBA
- cactin (cactin): part of, HDA PMID:18981222
- Caper (caper): part of, HDA PMID:18981222
- caz (cabeza): part of, HDA PMID:18981222
- Cbp20 (cap binding protein 20): part of, HDA PMID:18981222
- Cbp80 (cap binding protein 80): part of, HDA PMID:18981222
- Cdc2rk (Cdc2-related kinase): part of, HDA PMID:18981222
- Cdc5 (Cell division cycle 5): part of, HDA PMID:18981222
- CG10333 (uncharacterized protein): part of, HDA PMID:18981222; IBA
- CG10418 (uncharacterized protein): part of, HDA PMID:18981222
- CG10466 (uncharacterized protein): part of, HDA PMID:18981222; IBA
- CG10907 (uncharacterized protein): part of, HDA PMID:18981222; IBA
- CG11777 (uncharacterized protein): part of, ISS; IBA
- CG11808 (uncharacterized protein): part of, HDA PMID:18981222
- CG12343 (uncharacterized protein): part of, HDA PMID:18981222; IBA
- CG13625 (uncharacterized protein): part of, HDA PMID:18981222
- CG14641 (uncharacterized protein): part of, HDA PMID:18981222
- CG15747 (uncharacterized protein): part of, HDA PMID:18981222
- CG1677 (uncharacterized protein): part of, HDA PMID:18981222
- CG16865 (uncharacterized protein): part of, HDA PMID:18981222
- CG17764 (uncharacterized protein): part of, HDA PMID:18981222
- CG1965 (uncharacterized protein): part of, HDA PMID:18981222
- CG2685 (uncharacterized protein): part of, HDA PMID:18981222
- CG2931 (uncharacterized protein): part of, HDA PMID:18981222
- CG31368 (uncharacterized protein): part of, HDA PMID:18981222; IBA
- CG3225 (uncharacterized protein): part of, HDA PMID:18981222; IBA
- CG3436 (uncharacterized protein): part of, HDA PMID:18981222; IBA
- CG3511 (uncharacterized protein): part of, ISS
- CG42724 (uncharacterized protein): part of, HDA PMID:18981222
- CG4622 (uncharacterized protein): part of, IBA
- CG4849 (uncharacterized protein): part of, HDA PMID:18981222
- CG4935 (uncharacterized protein): part of, HDA PMID:18981222; IBA
- CG5641 (uncharacterized protein): part of, HDA PMID:18981222
- CG5808 (uncharacterized protein): part of, HDA PMID:18981222
- CG5877 (uncharacterized protein): part of, HDA PMID:18981222
- CG6015 (uncharacterized protein): part of, HDA PMID:18981222; IEA; IBA
- CG6066 (uncharacterized protein): part of, HDA PMID:18981222
- CG6179 (uncharacterized protein): part of, HDA PMID:18981222
- CG6209 (uncharacterized protein): part of, HDA PMID:18981222
- CG7102 (uncharacterized protein): part of, ISS
- CG7483 (uncharacterized protein): part of, HDA PMID:18981222; IBA
- CG7747 (uncharacterized protein): part of, HDA PMID:18981222; IBA
- CG8833 (uncharacterized protein): part of, HDA PMID:18981222
- CG9667 (uncharacterized protein): part of, HDA PMID:18981222; IBA
- crn (crooked neck): part of, HDA PMID:18981222
- cyp33 (cyclophilin-33): part of, HDA PMID:18981222; IBA
- Cypl (Cyclophilin-like): part of, HDA PMID:18981222; IBA
- Dhx15 (DEAH-box helicase 15): part of, HDA PMID:18981222
- Es2 (Es2): part of, HDA PMID:18981222; IBA
- fand (fandango): part of, HDA PMID:18981222
- FRG1 (FSHD region gene 1): part of, IBA
- hfp (half pint): part of, HDA PMID:18981222
- Hsc70-4 (Heat shock protein 70 cognate 4): part of, HDA PMID:18981222
- Imp (IGF-II mRNA-binding protein): part of, HDA PMID:18981222
- l(1)10Bb (lethal (1) 10Bb): part of, HDA PMID:18981222
- l(2)37Cb (lethal (2) 37Cb): part of, HDA PMID:18981222; IBA
- lark (lark): part of, HDA PMID:18981222
- lost (lost): part of, HDA PMID:18981222
- LSm3 (Like Sm 3): part of, HDA PMID:18981222; IBA
- LSm7 (Like Sm 7): part of, HDA PMID:18981222; IBA
- mago (mago nashi): part of, HDA PMID:18981222
- Mfap1 (Microfibril-associated protein 1): part of, HDA PMID:18981222
- Moca-cyp (Moca-cyp): part of, HDA PMID:18981222
- Mtr4 (Mtr4 helicase): part of, HDA PMID:18981222
- ncm (nucampholin): part of, IBA
- noi (noisette): part of, HDA PMID:18981222
- nonA (no on or off transient A): part of, HDA PMID:18981222
- pAbp (poly(A) binding protein): part of, HDA PMID:18981222
- Pabp2 (Pabp2): part of, HDA PMID:18981222
- pea (peanuts): part of, HDA PMID:18981222; IBA
- Pep (Protein on ecdysone puffs): part of, HDA PMID:18981222
- Phf5a (PHD finger protein 5a): part of, HDA PMID:18981222; IBA
- Pnn (Pinin): part of, HDA PMID:18981222; IBA
- PQBP1 (Poly-glutamine tract binding protein 1): part of, HDA PMID:18981222
- Prp19 (Pre-RNA processing factor 19): part of, HDA PMID:18981222
- Prp38 (pre-mRNA processing factor 38): part of, HDA PMID:18981222
- Prp4k (Pre-mRNA processing factor 4 kinase): part of, HDA PMID:18981222
- Prp6 (pre-mRNA processing factor 6): part of, HDA PMID:18981222; IBA
- Prp8 (pre-mRNA processing factor 8): part of, HDA PMID:18981222; IBA
- qkr58E-1 (quaking related 58E-1): part of, HDA PMID:18981222
- Ref1 (RNA and export factor binding protein 1): part of, HDA PMID:18981222
- REG (Proteasome regulator gamma): part of, HDA PMID:18981222
- Rm62 (Rm62): part of, HDA PMID:18981222
- SF2 (Splicing factor 2): part of, HDA PMID:18981222
- Sf3a1 (Splicing factor 3a subunit 1): part of, HDA PMID:18981222; IBA
- Sf3a2 (Splicing factor 3a subunit 2): part of, HDA PMID:18981222; IBA
- Sf3b1 (Splicing factor 3b subunit 1): part of, HDA PMID:18981222; IBA
- Sf3b2 (Splicing factor 3b subunit 2): part of, HDA PMID:18981222; IBA
- Sf3b3 (Splicing factor 3b subunit 3): part of, HDA PMID:18981222
- Sf3b6 (Splicing factor 3b subunit 6): part of, HDA PMID:18981222
- sip1 (septin interacting protein 1): part of, HDA PMID:18981222
- SmB (Small ribonucleoprotein particle protein SmB): part of, HDA PMID:18981222; IBA
- SmD1 (Small ribonucleoprotein particle protein SmD1): part of, HDA PMID:18981222; IBA
- SmD2 (Small ribonucleoprotein particle protein SmD2): part of, HDA PMID:18981222; IBA
- SmD3 (Small ribonucleoprotein particle protein SmD3): part of, HDA PMID:18981222; IBA
- SmE (Small ribonucleoprotein particle protein SmE): part of, HDA PMID:18981222
- SmF (Small ribonucleoprotein particle protein SmF): part of, HDA PMID:18981222; IBA
- Smu1 (Smu1 spliceosomal factor): part of, HDA PMID:18981222
- snf (sans fille): part of, HDA PMID:18981222
- snRNP-U1-70K (small ribonucleoprotein particle U1 subunit 70K): part of, HDA PMID:18981222
- SNRPG (Small nuclear ribonucleoprotein G): part of, HDA PMID:18981222; IBA
- sqd (squid): part of, HDA PMID:18981222
- Srp54 (Splicing regulatory protein 54): part of, HDA PMID:18981222
- Srrm1 (Serine-arginine repetitive matrix 1): part of, HDA PMID:18981222
- Srrm234 (Serine-arginine repetitive matrix 2/3/4): part of, HDA PMID:18981222
- Tango4 (Transport and Golgi organization 4): part of, HDA PMID:18981222; IBA
- tsu (tsunagi): part of, HDA PMID:18981222
- U2A (U2A): part of, HDA PMID:18981222
- U4-U6-60K (U4-U6 small nuclear riboprotein factor 60K): part of, HDA PMID:18981222
- Veneno (veneno): part of, HDA PMID:18981222
- x16 (x16 splicing factor): part of, HDA PMID:18981222
- ymp (yellow-emperor): part of, HDA PMID:18981222
- yps (ypsilon schachtel): part of, HDA PMID:18981222
- Zn72D (Zinc-finger protein at 72D): part of, HDA PMID:18981222

Identifier: GO:0071013
Parent terms: is a spliceosomal complex; is a catalytic complex
Child terms with annotated genes: U2-type catalytic step 2 spliceosome (5)
